oxidoreductase activity, acting on NAD(P)H
Saccharomyces cerevisiae S288C, Gene Ontology annotations

Catalysis of an oxidation-reduction (redox) reaction in which NADH or NADPH acts as a hydrogen or electron donor and reduces a hydrogen or electron acceptor.

Identifier: GO:0016651
Parent terms: is a oxidoreductase activity
Child terms with annotated genes: NADH dehydrogenase activity (5); NADPH dehydrogenase activity (5); oxidoreductase activity, acting on NAD(P)H as acceptor (1); oxidoreductase activity, acting on NAD(P)H, heme protein as acceptor (7); oxidoreductase activity, acting on NAD(P)H, quinone or similar compound as acceptor (8); oxidoreductase activity, acting on NAD(P)H, oxygen as acceptor (5); 3'-phosphoadenylylselenate reductase activity (1)
Aspect: molecular function
Evidence codes: IDA direct assay; IEA electronic annotation

Genes annotated directly (3):
- FRM2 (type II nitroreductase): enables, IDA PMID:22687599
- IRC15 (Irc15p): enables, IDA PMID:30267443
- YMR315W (uncharacterized protein): enables, IDA PMID:19712762

Genes annotated directly: enables, IEA (4):
- YNL134C (uncharacterized protein)
- YLR460C (uncharacterized protein)
- YCR102C (uncharacterized protein)
- TAH18 (NAPDH-dependent diflavin reductase)

Further genes annotated to more specific terms (25):
- AIF1 (Aif1p)
- AIM14 (putative metalloreductase)
- AIM33 (cytochrome-b5 reductase)
- BNA4 (kynurenine 3-monooxygenase)
- CBR1 (cytochrome-b5 reductase)
- DIT2 (putative cytochrome P450)
- FRE7 (putative ferric-chelate reductase)
- IRC21 (Irc21p)
- IRC24 (sepiapterin reductase family protein IRC24)
- LOT6 (flavin-dependent quinone reductase)
- MCR1 (cytochrome-b5 reductase)
- MET16 (phosphoadenylyl-sulfate reductase (thioredoxin))
- NCP1 (NADPH--hemoprotein reductase)
- NDE1 (NADH-ubiquinone reductase (H(+)-translocating) NDE1)
- NDE2 (NADH-ubiquinone reductase (H(+)-translocating) NDE2)
- NDI1 (NADH-ubiquinone reductase (H(+)-translocating) NDI1)
- NRE1 (sepiapterin reductase family protein)
- OYE2 (NADPH dehydrogenase)
- OYE3 (NADPH dehydrogenase)
- PGA3 (cytochrome-b5 reductase)
- PST2 (flavodoxin-like fold family protein)
- YAH1 (adrenodoxin)
- YCP4 (flavodoxin-like fold family protein)
- YDL124W (aldo-keto reductase superfamily protein)
- ZTA1 (NADPH:quinone reductase)
